double-stranded DNA 5'-3' DNA exonuclease activity
Homo sapiens, Gene Ontology annotations

Catalysis of the sequential cleavage of mononucleotides from a free 5' terminus of a double-stranded DNA molecule.

Identifier: GO:0051908
Synonyms: double-stranded DNA 5'-3' exodeoxyribonuclease activity
Parent terms: is a double-stranded DNA exodeoxyribonuclease activity; is a 5'-3' DNA exonuclease activity
Aspect: molecular function
Evidence codes: IDA direct assay

Genes annotated directly (1):
- EXO1 (exonuclease 1): enables, IDA PMID:10608837; IDA PMID:11842105
